NONHSAG031339
Homo sapiens, miEAA, NPInter mature

microRNAs (5):
hsa-miR-300 hsa-miR-489-3p hsa-miR-136-3p hsa-miR-7-2-3p hsa-miR-381-3p
